NFYA (part 1 of 3)
Homo sapiens, Harmonizome dataset ENCODE Transcription Factor Targets

nuclear transcription factor Y, alpha. The protein encoded by this gene is one subunit of a trimeric complex, forming a highly conserved transcription factor that binds to CCAAT motifs in the promoter regions in a variety of genes. Subunit A associates with a tight dimer composed of the B and C subunits, resulting in a trimer that binds to DNA with high specificity and affinity. The sequence specific interactions of the complex are made by the A subunit, suggesting a role as the regulatory subunit. In addition, there is evidence of post-transcriptional regulation in this gene product, either by protein degradation or control of translation. Further regulation is represented by alternative splicing in the glutamine-rich activation domain, with clear tissue-specific preferences for the two isoforms. [provided by RefSeq, Jul 2008] (NCBI Entrez Gene Database, 4800)

Link: http://www.ncbi.nlm.nih.gov/gene/4800
Set type: transcription factor
Association: target gene-transcription factor associations by binding of transcription factor near transcription start site of gene
Measurement: transcription factor DNA-binding by ChIP-seq

Genes (6803):
AAAS, AAGAB, AAMDC, AAMP, AANAT, AAR2, AARS1, AASDH, AASDHPPT, AASS, AATF, ABAT, ABCA11P, ABCA15P, ABCA17P, ABCA2, ABCA3, ABCA7, ABCB10, ABCB6, ABCB8, ABCC4, ABCD2, ABCD3, ABCF2,
ABCF3, ABHD10, ABHD11, ABHD14A, ABHD14A-ACY1, ABHD14B, ABHD15, ABHD17B, ABHD2, ABHD4, ABHD5, ABHD8, ABITRAM, ABL1, ABR, ABRAXAS1, ABTB1, ABTB2, ACAA1, ACAD10, ACAD9, ACADSB, ACAP2, ACAP3, ACAT1,
ACAT2, ACBD3, ACBD4, ACBD7, ACD, ACER3, ACLY, ACO2, ACOT1, ACOT13, ACOT2, ACOT7, ACOT8, ACOT9, ACOX1, ACP1, ACP2, ACSL3, ACSL4, ACSL5, ACSM3, ACSS2, ACTA2, ACTB, ACTG1,
ACTL6A, ACTL6B, ACTMAP, ACTN1, ACTN3, ACTN4, ACTR10, ACTR1A, ACTR1B, ACTR2, ACTR3B, ACTR5, ACVR1, ACY1, ACY3, ACYP1, ADAD2, ADAM10, ADAM17, ADAM18, ADAM9, ADARB1, ADARB2-AS1, ADAT1, ADAT2,
ADAT3, ADCK1, ADCK5, ADCY4, ADD1, ADGRF3, ADGRG3, ADI1, ADIPOR1, ADIPOR2, ADIRF, ADISSP, ADK, ADM, ADNP, ADNP2, ADPGK, ADRB2, ADRM1, ADSS1, ADSS2, AEN, AFAP1, AFF1, AFG2B,
AFG3L2, AFMID, AFTPH, AGA, AGAP3, AGBL5, AGFG2, AGO1, AGO3, AGO4, AGPAT1, AGPAT2, AGPAT5, AGPS, AGRN, AGTPBP1, AGTRAP, AHCTF1, AHCY, AHI1, AHI1-DT, AHNAK2, AHSA1, AIDA, AIFM1,
AIG1, AIM2, AIMP1, AIMP2, AIP, AIRIM, AK2, AK7, AKAP1, AKAP11, AKAP13, AKAP17A, AKAP5, AKAP8, AKAP8L, AKIP1, AKIRIN2, AKR1B1, AKR1C1, AKR1E2, AKR7A2, AKT1S1, AKTIP, ALAD, ALCAM,
ALDH16A1, ALDH18A1, ALDH1B1, ALDH2, ALDH3A2, ALDH4A1, ALDH6A1, ALDH7A1, ALDOA, ALDOC, ALG11, ALG12, ALG3, ALG8, ALKBH2, ALKBH3, ALKBH4, ALKBH5, ALKBH6, ALKBH7, ALOX12B, ALS2, ALS2CL, ALYREF, AMACR,
AMD1, AMER1, AMFR, AMIGO2, AMIGO3, AMN1, AMOT, AMZ2, AMZ2P1, ANAPC11, ANAPC15, ANAPC2, ANAPC5, ANGEL1, ANGPTL1, ANGPTL5, ANKHD1, ANKHD1-EIF4EBP3, ANKIB1, ANKMY2, ANKRD11, ANKRD12, ANKRD16, ANKRD17, ANKRD22,
ANKRD26, ANKRD27, ANKRD28, ANKRD30BL, ANKRD34A, ANKRD36B, ANKRD37, ANKRD39, ANKRD46, ANKRD49, ANKRD50, ANKRD52, ANKRD54, ANKRD9, ANKS3, ANKS6, ANKZF1, ANLN, ANO10, ANO8, ANP32A, ANP32B, ANP32E, ANTKMT, ANTXR1,
ANXA1, ANXA6, AOPEP, AP1AR, AP1B1P1, AP1G2, AP1S2, AP2A1, AP2A2, AP3D1, AP3M1, AP3M2, AP3S2, AP4B1, AP4M1, AP4S1, AP5Z1, APAF1, APBB2, APBB3, APC2, APEH, APEX1, APEX2, APH1A,
APLP2, APMAP, APOBEC3B, APOC1, APOC1P1, APOE, APOLD1, APOM, APOO, APPL1, APPL2, APRT, APTX, AQP3, ARAF, ARAP3, ARC, ARF3, ARF4, ARF6, ARFGAP2, ARFGAP3, ARFGEF2, ARFIP2, ARG2,
ARHGAP1, ARHGAP10, ARHGAP11A, ARHGAP18, ARHGAP19, ARHGAP19-SLIT1, ARHGAP21, ARHGAP22, ARHGAP26, ARHGAP27, ARHGAP29, ARHGAP33, ARHGAP5, ARHGAP5-AS1, ARHGDIG, ARHGEF10, ARHGEF11, ARHGEF12, ARHGEF16, ARHGEF2, ARID2, ARID3B, ARID4A, ARID4B, ARID5A,
ARIH1, ARIH2, ARIH2OS, ARK2C, ARK2N, ARL1, ARL13B, ARL14EP, ARL15, ARL16, ARL2, ARL2-SNX15, ARL2BP, ARL3, ARL4A, ARL4D, ARL5B, ARL5C, ARL6IP1, ARL6IP6, ARMC1, ARMC5, ARMC6, ARMC9, ARMH1,
ARMH3, ARNT, ARPC4, ARPC4-TTLL3, ARPC5, ARPC5L, ARRB2, ARRDC1, ARRDC1-AS1, ARRDC3, ARRDC4, ARSK, ARTN, ARV1, ARVCF, ASAP2, ASB16-AS1, ASB6, ASB7, ASF1A, ASF1B, ASH2L, ASL, ASNS, ASPH,
ASPHD1, ASPM, ASPSCR1, ASS1, ASTL, ASXL1, ASXL2, ATAD2, ATAD2B, ATAD3A, ATAD3B, ATAD5, ATF2, ATF4, ATF6B, ATF7, ATF7IP, ATF7IP2, ATG10, ATG101, ATG13, ATG16L1, ATG16L2, ATG2A, ATG2B,
ATG3, ATG4A, ATG4B, ATG9A, ATL1, ATL3, ATM, ATMIN, ATOSA, ATOSB, ATP13A1, ATP1A3, ATP1B1, ATP1B3, ATP2A1, ATP2A2, ATP2B4, ATP5F1B, ATP5F1D, ATP5F1E, ATP5IF1, ATP5MC1, ATP5MC2, ATP5ME, ATP5MF,
ATP5MF-PTCD1, ATP5MK, ATP5PB, ATP5PD, ATP5PF, ATP6AP1, ATP6AP2, ATP6V0A2, ATP6V0D1, ATP6V0E1, ATP6V1E1, ATP6V1G1, ATP6V1G2, ATP6V1H, ATP7B, ATP9A, ATP9B, ATPAF2, ATR, ATRIP, ATRX, ATXN1L, ATXN2, ATXN2L, ATXN3,
ATXN7L1, ATXN7L2, AUH, AURKA, AURKB, AURKC, AVEN, AVL9, AVPI1, AXDND1, AXL, AZI2, AZIN1, AZIN2, B2M, B3GALNT2, B3GALT6, B3GAT3, B3GLCT, B3GNT2, B3GNT3, B4GALT1, B4GALT6, B9D1, B9D2,
BABAM1, BABAM2, BACC1, BAD, BAG1, BAG3, BAG4, BAG5, BAGE, BAGE2, BAGE3, BAGE4, BAGE5, BAHD1, BAIAP2, BAIAP2L1, BAK1, BAMBI, BANF1, BANP, BARHL2, BASP1, BASP1-AS1, BATF2, BAX,
BAZ1A, BAZ1B, BAZ2A, BBIP1, BBLN, BBOF1, BBS10, BBS12, BBS7, BBX, BCAS3, BCAS4, BCAT2, BCKDHA, BCKDHB, BCL10, BCL2L1, BCL2L11, BCL2L12, BCL2L2, BCL2L2-PABPN1, BCL6, BCL7A, BCL7B, BCLAF1,
BCS1L, BDNF-AS, BDP1, BEND6, BEST1, BET1, BEX3, BFAR, BHLHE40, BICD1, BICD2, BICDL1, BICRA, BIN3, BIRC2, BIRC5, BIRC6, BIVM, BIVM-ERCC5, BKGD, BLCAP, BLM, BLOC1S1, BLOC1S1-RDH5, BLOC1S2,
BLOC1S3, BLOC1S6, BLTP2, BLVRB, BLZF1, BMAL1, BMF, BMP1, BMP6, BMP8A, BMP8B, BMPR2, BNIP2, BNIP3, BNIP3L, BOD1, BOLA3, BOLA3-DT, BOP1, BORA, BORCS6, BORCS8, BORCS8-MEF2B, BPGM, BPHL,
BPTF, BRAF, BRAP, BRCA1, BRCC3, BRD10, BRD3, BRD3OS, BRD8, BRD9, BRF1, BRF2, BRIP1, BRK1, BRME1, BRMS1, BRMS1L, BROX, BRPF1, BRPF3, BRSK2, BRWD1, BRWD3, BSDC1, BSG,
BST2, BTBD19, BTBD7, BTD, BTF3L4, BTG1, BTG2, BTN2A1, BTN2A2, BTN2A3P, BTN3A1, BTN3A2, BTN3A3, BTRC, BUB1, BUB1B, BUB3, BUD23, BZW2, C10orf88, C10orf90, C11orf24, C11orf40, C11ORF48, C11orf65,
C11orf71, C11orf91, C12orf43, C12orf57, C12orf60, C12orf75, C12orf76, C14orf93, C15orf61, C15orf62, C16orf95, C17orf100, C17orf58, C18orf32, C18orf54, C19orf33, C19orf44, C19orf47, C19orf73, C19orf81, C1D, C1GALT1, C1GALT1C1, C1orf105, C1orf116,
C1orf159, C1orf174, C1orf220, C1orf50, C1QBP, C1QL1, C1QTNF6, C1RL, C1RL-AS1, C20orf203, C21orf58, C22orf39, C2CD2L, C2CD3, C2CD5, C2orf15, C2orf42, C2orf69, C2orf76, C3orf18, C4orf33, C4orf46, C5orf22, C5orf34, C7orf57,
C8G, C8orf44, C8orf44-SGK3, C8orf76, C9orf163, C9orf40, C9orf43, C9orf72, C9orf78, C9orf85, CA11, CA12, CA5B, CA5BP1, CAB39, CAB39L, CABIN1, CABLES2, CACFD1, CACNA1G, CACNB3, CACTIN, CACUL1, CADM2, CALCOCO1,
CALCOCO2, CALD1, CALM1, CALM2, CALM3, CALN1, CALR, CALR3, CALU, CAMK2N2, CAMKK1, CAMKK2, CAMSAP2, CAMTA1, CAMTA2, CAND1, CANX, CAP1, CAPN1, CAPN10, CAPN15, CAPN2, CAPN5, CAPN7, CAPRIN1,
CAPRIN2, CAPSL, CAPZA1, CAPZB, CARD19, CARHSP1, CARM1, CARMIL1, CARNMT1, CARS1, CASKIN2, CASP2, CASP8, CASP8AP2, CASP9, CAST, CASTOR1, CAT, CATSPER2P1, CATSPERG, CAV1, CAVIN1, CAVIN3, CBFA2T2, CBLB,
CBLL1, CBLN1, CBR1, CBS, CBX1, CBX2, CBX3, CBX3P2, CBX4, CBX5, CBX8, CC2D1A, CC2D1B, CCAR1, CCAR2, CCDC102A, CCDC116, CCDC12, CCDC127, CCDC134, CCDC137, CCDC14, CCDC144BP, CCDC146, CCDC148,
CCDC15, CCDC150, CCDC159, CCDC163, CCDC167, CCDC171, CCDC18, CCDC180, CCDC186, CCDC191, CCDC25, CCDC28A, CCDC32, CCDC34, CCDC51, CCDC57, CCDC59, CCDC6, CCDC61, CCDC66, CCDC7, CCDC71, CCDC71L, CCDC8, CCDC82,
CCDC85B, CCDC85C, CCDC87, CCDC88A, CCDC9, CCDC90B, CCDC92, CCL1, CCL27, CCM2, CCN1, CCN3, CCNA2, CCNB1, CCNB1IP1, CCNB2, CCND1, CCND3, CCNDBP1, CCNE1, CCNE2, CCNF, CCNG1, CCNG2, CCNH,
CCNI, CCNJ, CCNK, CCNL2, CCNO, CCNT1, CCNT2, CCNYL1, CCP110, CCPG1, CCR10, CCR7, CCS, CCSER2, CCT3, CCT6A, CCT6A2P, CCT6A3P, CCT6B, CCT7, CCT8, CCZ1B, CD160, CD164, CD276,
CD2BP2, CD300LB, CD320, CD34, CD44, CD46, CD58, CD63, CD72, CD74, CD82, CDA, CDADC1, CDC14A, CDC14B, CDC20, CDC20B, CDC23, CDC25A, CDC25B, CDC25C, CDC34, CDC37, CDC37L1, CDC40,
CDC42, CDC42BPB, CDC42EP2, CDC42EP4, CDC42SE1, CDC45, CDC50A, CDC6, CDC73, CDCA2, CDCA3, CDCA4, CDCA5, CDCA8, CDH15, CDH24, CDIP1, CDIPT, CDK1, CDK13, CDK16, CDK17, CDK18, CDK19, CDK2,
CDK20, CDK2AP2, CDK4, CDK5, CDK5R2, CDK5RAP2, CDK5RAP3, CDK7, CDK8, CDK9, CDKL2, CDKL5, CDKN1B, CDKN1C, CDKN2A, CDKN2B, CDKN2B-AS1, CDKN2C, CDKN2D, CDKN3, CDNF, CDPF1, CDR2, CDR2L, CDS2,
CDV3, CEACAM5, CEBPA, CEBPB, CEBPE, CEBPG, CELA2A, CELF1, CELSR3, CEMP1, CENPA, CENPC, CENPE, CENPF, CENPI, CENPK, CENPL, CENPM, CENPN, CENPO, CENPP, CENPQ, CENPT, CENPU, CEP126,
CEP131, CEP135, CEP152, CEP162, CEP164, CEP170, CEP192, CEP20, CEP290, CEP295, CEP350, CEP41, CEP43, CEP44, CEP55, CEP57, CEP57L1, CEP68, CEP70, CEP72, CEP83, CEP85, CEP89, CEP95, CERS5,
CERS6, CERT1, CETN2, CETN3, CETN4P, CFAP119, CFAP126, CFAP184, CFAP20, CFAP299, CFAP36, CFAP410, CFAP43, CFAP61, CFAP68, CFAP77, CFAP90, CFDP1, CFH, CFL1, CFL2, CGB1, CGB2, CGRRF1, CHAC1,
CHAF1A, CHCHD1, CHCHD2, CHCHD3, CHCHD5, CHCHD6, CHCHD7, CHD1L, CHD2, CHD6, CHD7, CHD8, CHD9, CHEK2, CHERP, CHKA, CHLSN, CHMP1A, CHMP3, CHMP4A, CHMP4B, CHMP4C, CHMP5, CHMP6, CHORDC1,
CHP1, CHPF, CHRAC1, CHRNA5, CHST12, CHST14, CHSY1, CHTF18, CHTOP, CIAO1, CIAO2A, CIART, CIB1, CIB2, CIB4, CIC, CIDECP1, CILP, CIPC, CIRBP, CIRBP-AS1, CISD1, CISD2, CISH, CIT,
CITED4, CIZ1, CKAP2, CKAP2L, CKAP4, CKAP5, CKB, CKLF, CKLF-CMTM1, CKS1B, CKS2, CLASP2, CLCC1, CLCN2, CLCN3, CLCN6, CLDN1, CLDN12, CLDN23, CLDND1, CLDND2, CLEC16A, CLEC4E, CLIC3, CLIC4,
CLIP1, CLN3, CLN5, CLN6, CLOCK, CLP1, CLPB, CLPTM1, CLPTM1L, CLPX, CLSPN, CLSTN3, CLTA, CLTB, CLTC, CLUH, CLUHP3, CLYBL, CMBL, CMC2, CMC4, CMIP, CMPK1, CMTR2, CNBP,
CNDP2, CNEP1R1, CNIH1, CNIH4, CNN2, CNNM2, CNNM3, CNNM4, CNOT1, CNOT10, CNOT12, CNOT3, CNOT6, CNOT7, CNOT8, CNOT9, CNPY2, CNPY3, CNST, CNTD1, CNTN1, CNTROB, COA3, COA4, COA7,
COA8, COASY, COBL, COG2, COG3, COG5, COG8, COL1A1, COL25A1, COL4A5, COL4A6, COL5A1, COL5A3, COL6A4P1, COL7A1, COL8A2, COL9A3, COLGALT1, COMMD10, COMMD8, COMTD1, COP1, COPA, COPB2, COPE,
COPG1, COPG2, COPS3, COPS4, COPS7A, COPS7B, COPS8, COPZ1, COQ10A, COQ10B, COQ2, COQ5, COQ6, COQ7, COQ8A, COQ8B, CORIN, CORO1C, CORO7, CORO7-PAM16, COTL1, COX14, COX18, COX5A, COX5B,
COX6A1, COX6B1, COX7A2L, COX8A, COXFA4L2, COXFA4L3, CPAP, CPD, CPEB3, CPEB4, CPLANE1, CPLANE2, CPNE7, CPNE8, CPQ, CPS1, CPSF1, CPSF2, CPSF7, CPT1A, CPTP, CR1L, CRAT, CRBN, CRCP,
CREB3, CREB3L2, CREB3L3, CREB3L4, CREBRF, CREG1, CREG2, CRELD1, CRELD2, CREM, CRIM1, CRIP2, CRIPT, CRISPLD2, CRK, CRKL, CRLF3, CRNDE, CROT, CRTC1, CRY1, CRY2, CRYL1, CRYM, CRYZL1,
CS, CSAD, CSE1L, CSF2RA, CSK, CSKMT, CSNK1A1, CSNK1G1, CSNK1G2, CSNK1G3, CSPP1, CSRNP1, CSTF1, CSTF3, CT55, CTBP1, CTBP1-DT, CTCF, CTDNEP1, CTDP1, CTDSP1, CTDSP2, CTDSPL, CTDSPL2, CTF1,
CTH, CTNNBIP1, CTNNBL1, CTNND1, CTNS, CTPS1, CTR9, CTSA, CTSC, CTSL, CTSV, CTTN, CTTNBP2NL, CTU1, CTU2, CUL3, CUL4A, CUL7, CUTA, CUX1, CWC15, CWF19L1, CXADR, CXCL10, CXCL11,
CXorf38, CXorf58, CXXC1, CYB561, CYB561A3, CYB5A, CYB5B, CYB5D2, CYB5R4, CYB5R5, CYBA, CYBRD1, CYCS, CYLD, CYP1B1, CYP20A1, CYP2R1, CYP2U1, CYP39A1, CYP46A1, CYP4F12, CYP4F2, CYP4F3, CYP51A1, CYREN,
CYRIB, CYSRT1, CYSTM1, CYTH2, CYTH3, DAAM1, DACT3, DAD1, DAG1, DAGLB, DALRD3, DANCR, DAND5, DAP, DAP3, DAPK3, DARS2, DAZAP2, DBF4, DBI, DBIL5P, DBP, DBT, DCAF1, DCAF11,
DCAF13, DCAF15, DCAF16, DCAF17, DCAF4, DCAF6, DCAF7, DCAKD, DCBLD1, DCBLD2, DCDC1, DCK, DCLRE1B, DCLRE1C, DCP2, DCPS, DCTN2, DCTN3, DCTN4, DCTN5, DCTPP1, DCUN1D2, DCUN1D4, DCUN1D5, DCX,
DCXR, DDA1, DDB1, DDB2, DDHD2, DDI2, DDIAS, DDIT3, DDIT4, DDO, DDOST, DDX10, DDX11, DDX11L2, DDX12P, DDX18, DDX19A, DDX20, DDX23, DDX24, DDX31, DDX39A, DDX3X, DDX41, DDX46,
DDX49, DDX5, DDX50, DDX51, DDX54, DDX56, DDX59, DDX6, DDX60, DEK, DELE1, DENND1A, DENND1B, DENND2B, DENND2C, DENND4A, DENND5A, DEPDC1, DEPDC1B, DEPDC4, DEPDC7, DEPTOR, DERL1, DERL2, DERL3,
DESI1, DESI2, DEXI, DFFA, DGAT1, DGAT2, DGCR2, DGCR8, DGUOK, DHCR24, DHCR7, DHDDS, DHODH, DHRS1, DHRS11, DHRS2, DHRS7B, DHTKD1, DHX15, DHX29, DHX30, DHX32, DHX34, DHX35, DHX38,
DHX40, DHX57, DHX8, DIABLO, DIAPH1, DIAPH3, DICER1, DICER1-AS1, DIDO1, DIP2A, DIS3, DISP2, DKC1, DKKL1, DLD, DLEU1, DLEU2, DLG1, DLG2, DLGAP5, DLST, DLX1, DLX2, DLX4, DMAC2,
DMAC2L, DMRTA1, DMRTC2, DMTF1, DMWD, DMXL1, DNA2, DNAAF1, DNAAF10, DNAAF3, DNAAF4-CCPG1, DNAAF6, DNAAF8, DNAAF9, DNAH6, DNAI1, DNAI3, DNAI4, DNAJA1, DNAJA2, DNAJA3, DNAJA4, DNAJB1, DNAJB11, DNAJB12,
DNAJB14, DNAJB2, DNAJB4, DNAJB5, DNAJB9, DNAJC1, DNAJC10, DNAJC11, DNAJC12, DNAJC14, DNAJC16, DNAJC17, DNAJC19, DNAJC21, DNAJC24, DNAJC27, DNAJC27-AS1, DNAJC28, DNAJC3, DNAJC30, DNAJC4, DNAL1, DNAL4, DNASE1L1, DNASE1L3,
DNLZ, DNM1, DNM1L, DNM2, DNMT3B, DNPEP, DNTTIP1, DOC2GP, DOCK1, DOCK4, DOCK5, DOCK9, DOLK, DOLPP1, DONSON, DOP1A, DORIP1, DPAGT1, DPCD, DPEP2, DPF1, DPF3, DPH2, DPH3, DPH6,
DPH7, DPP3, DPP7, DPP8, DPP9, DPY19L3, DPY19L4, DPYD, DR1, DRAM1, DRC10, DRC12, DRC3, DRC9, DROSHA, DSCR4, DSCR8, DSE, DSG4, DSN1, DSP, DTL, DTWD1, DTWD2, DTX4,
DTYMK, DUS3L, DUS4L, DUSP1, DUSP10, DUSP16, DUSP19, DUSP2, DUSP23, DUSP28, DUSP5, DUSP6, DUSP7, DUSP8, DVL2, DXO, DYM, DYNC1H1, DYNC1I2, DYNC1LI2, DYNC2LI1, DYNLRB1, DYNLT2, DYNLT2B, DYNLT4,
DYRK1A, DYRK1B, DZANK1, E2F1, E2F2, E2F3, E2F7, E2F8, E4F1, EAF2, EARS2, EBAG9, EBF1, EBP, EBPL, ECD, ECE1, ECE2, ECSIT, EDA, EDC3, EDEM1, EDEM3, EDF1, EDN1,
EDRF1, EEA1, EEF1A1, EEF1AKMT3, EEF1D, EEF1DP3, EEF1E1, EEF1E1-BLOC1S5, EEF1G, EEF2K, EEFSEC, EEIG1, EEIG2, EEPD1, EFCAB11, EFCAB12, EFCAB13, EFCAB14, EFCAB6, EFHC1, EFL1, EFNA1, EFNA4, EFNA5, EFNB1,
EFNB2, EFR3B, EGLN2, EGR1, EHBP1L1, EHD1, EHD4, EHMT1, EID1, EIF1, EIF1AD, EIF1AX, EIF1B, EIF2A, EIF2AK1, EIF2AK3, EIF2B1, EIF2B2, EIF2B4, EIF2B5, EIF3A, EIF3B, EIF3D, EIF3E, EIF3F,
EIF3I, EIF3J, EIF3M, EIF4A1, EIF4A2, EIF4A3, EIF4B, EIF4E, EIF4E2, EIF4EBP1, EIF4G1, EIF4G2, EIF4H, EIF5, EIF5A2, EIF5B, EIF6, EIPR1, ELAC2, ELAVL1, ELAVL2, ELAVL3, ELF5, ELK1, ELK4,
ELL, ELL2, ELL3, ELMO2, ELMO3, ELMOD2, ELMOD3, ELOC, ELOVL1, ELOVL3, ELOVL5, ELP1, ELP2, ELP4, ELP5, ELP6, EMC10, EMC2, EMC6, EMC7, EMC9, EMD, EMG1, EML2, EML3,
EML4, EML6, EMP2, EMP3, EMSY, EN1, ENDOG, ENGASE, ENHO, ENKUR, ENO1, ENO1-AS1, ENO2, ENOPH1, ENOSF1, ENOX2, ENPP2, ENPP4, ENPP5, ENSA, ENTPD3-AS1, ENTPD4, ENTPD5, ENTPD7, ENY2,
EOGT, EOLA2, EOMES, EP300, EP400P1, EPAS1, EPB41, EPB41L4A-AS1, EPC2, EPCIP-AS1, EPG5, EPHA10, EPHB3, EPHX3, EPM2A, EPM2AIP1, EPN1, EPOP, EPS15, EPS15L1, ERAL1, ERAP1, ERBB2, ERBB3, ERBB4,
ERBIN, ERC2, ERC2-IT1, ERCC1, ERCC2, ERCC5, ERCC6, ERCC6L, ERCC8, ERF, ERG28, ERGIC1, ERGIC2, ERGIC3, ERH, ERI1, ERI2, ERI3, ERICH1, ERLIN2, ERMARD, ERMP1, ERO1A, ERP29, ERP44,
ERRFI1, ERV3-1, ERVK13-1, ESCO1, ESCO2, ESD, ESPL1, ESR2, ESRP2, ESRRA, ESS2, ESYT1, ESYT2, ETAA1, ETF1, ETFA, ETFB, ETFDH, ETV1, ETV4, ETV5, EVI5L, EVPL, EXD1, EXD3,
EXO1, EXOC1, EXOC2, EXOC4, EXOC6B, EXOC8, EXOSC1, EXOSC2, EXOSC4, EXOSC5, EXPH5, EXT1, EXTL2, EYA1, EYA3, EZH2, F11, F11R, FA2H, FAABTP, FAAP100, FAAP20, FAAP24, FADD, FADS1,
FADS3, FAF1, FAF2, FAHD1, FAHD2A, FAM110A, FAM111A, FAM111B, FAM114A2, FAM117A, FAM117B, FAM120A, FAM120AOS, FAM120B, FAM131A, FAM149B1, FAM156A, FAM161A, FAM161B, FAM162A, FAM168A, FAM168B, FAM171A2, FAM174C, FAM185A,
FAM199X, FAM204A, FAM20B, FAM20C, FAM216A, FAM217B, FAM219A, FAM220A, FAM221B, FAM222A, FAM222B, FAM227B, FAM241A, FAM241B, FAM24B, FAM24B-CUZD1, FAM32A, FAM3C, FAM43A, FAM47E, FAM50B, FAM53A, FAM76A, FAM76B, FAM81A,
FANCA, FANCB, FANCD2, FANCF, FANCG, FANCI, FANCM, FANK1, FAR1, FARP2, FAS, FAS-AS1, FASN, FASTK, FASTKD3, FAT4, FAU, FBF1, FBH1, FBXL12, FBXL16, FBXL17, FBXL18, FBXL19, FBXL19-AS1,
FBXL2, FBXL20, FBXL3, FBXL5, FBXL6, FBXL8, FBXL9P, FBXO11, FBXO16, FBXO24, FBXO25, FBXO31, FBXO33, FBXO34, FBXO4, FBXO41, FBXO42, FBXO45, FBXO5, FBXO7, FBXO8, FBXW5, FBXW7, FBXW8, FCGR2A,
FCHO1, FCHO2, FCHSD2, FDFT1, FDPS, FDXACB1, FDXR, FECH, FEM1A, FEM1B, FEM1C, FEN1, FER, FERRY3, FGD1, FGD6, FGF22, FGF7, FGFR1OP2, FGGY, FH, FHIP1B, FHIT, FHOD1, FIBCD1,
FIBP, FICD, FIMP1, FITM2, FKBP14, FKBP15, FKBP2, FKBP3, FKBP4, FKBP7, FKBP8, FKBPL, FLACC1, FLAD1, FLII, FLJ21408, FLJ25758, FLJ30679, FLJ37035, FLJ42351, FLNC, FLVCR1, FLVCR1-DT, FLYWCH1, FLYWCH2,
FMC1, FMNL2, FMNL3, FMO4, FN3KRP, FNBP4, FNDC11, FNDC3A, FNDC3B, FNIP1, FNTB, FOS, FOSB, FOSL1, FOXC1, FOXC2, FOXD2, FOXJ1, FOXK1, FOXK2, FOXL2, FOXL2NB, FOXM1, FOXN2, FOXO1,
FOXO3, FOXRED1, FOXRED2, FPGS, FPGT, FPGT-TNNI3K, FRAT1, FREM2, FRG1, FRMD3, FRMD5, FRMD8, FRS3, FRYL, FSCN2, FSD1L, FSIP1, FSTL4, FTH1, FTL, FTLP10, FTO, FTSJ1, FUBP3, FUCA1,
FUNDC1, FUNDC2, FURIN, FUS, FUT2BP, FUT8, FXR1, FXR2, FYN, FZD1, FZD10, FZD2, FZD3, FZD4, FZD5, FZD7, FZD8, FZR1, G3BP1, G3BP2, G6PD, GAA, GAB2, GABARAP, GABARAPL1,
GABPA, GABPB1, GABPB1-IT1, GADD45A, GADD45B, GAL, GAL3ST2, GALNS, GALNT10, GALNT11, GALNT18, GALNT2, GALT, GAN, GANAB, GANC, GAPDH, GAREM1, GARIN5A, GART, GAS1, GAS2L3, GAS5, GATA3, GATAD2A,
GATAD2B, GATD1, GATD3, GATM, GBA1, GBA1LP, GBF1, GBP5, GBX2, GCA, GCAT, GCC2, GCDH, GCFC2, GCH1, GCHFR, GCLM, GCSH, GDAP2, GDE1, GDF11, GDF9, GDI2, GDPD3, GDPD5,
GDPGP1, GEMIN4, GEMIN8, GEMIN8P4, GEN1, GET3, GET4, GFI1B, GFM1, GFOD1, GFOD3P, GFPT1, GFPT2, GFUS, GGCT, GGNBP2, GGPS1, GGT7, GHITM, GID4, GID8, GINM1, GINS1, GINS2, GINS4,
GIPC1, GK, GLA, GLB1, GLB1L2, GLCCI1, GLCE, GLDC, GLE1, GLI1, GLO1, GLOD4, GLRA3, GLRX5, GLS, GLS2, GLTP, GLTPD2, GLUD1, GLUL, GLYR1, GM2A, GMDS, GMEB1, GMEB2,
GMFB, GMNN, GMPPA, GMPPB, GMPS, GNA11, GNA12, GNAI1, GNAI2, GNAI3, GNAS-AS1, GNAZ, GNB1, GNB2, GNE, GNG3, GNL3, GNL3L, GNPDA1, GNPDA2, GNS, GOLGA1, GOLGA2, GOLGA4, GOLGA5,
GOLGA7, GOLGB1, GOLIM4, GOLPH3L, GOLT1B, GON7, GOPC, GORAB, GORASP1, GORASP2, GOT1, GPALPP1, GPAM, GPAT4, GPATCH2L, GPATCH8, GPBP1, GPBP1L1, GPC1, GPC2, GPCPD1, GPD1L, GPD2, GPHN, GPHRA,
GPN3, GPR108, GPR137, GPR137C, GPR15, GPR153, GPR158, GPR180, GPR20, GPR3, GPR32, GPR65, GPR85, GPRC5A, GPSM2, GPT, GPT2, GPX1, GPX4, GRAMD2A, GRHL1, GRHPR, GRIPAP1, GRK5, GRK6,
GRN, GRPEL1, GRPR, GRWD1, GSAP, GSDMD, GSE1, GSK3A, GSK3B, GSPT1, GSTO2, GSTT1, GSTZ1, GTF2A1, GTF2B, GTF2E1, GTF2E2, GTF2H1, GTF2H3, GTF2I, GTF2IRD1, GTF2IRD2B, GTF3A, GTF3C1, GTF3C2,
GTF3C4, GTF3C5, GTPBP1, GTPBP10, GTPBP2, GTPBP3, GTPBP4, GTSE1, GTSE1-DT, GUCA2A, GUCD1, GUCY1B1, GUF1, GUK1, GUSBP1, GUSBP11, GUSBP2, GYG1, GYS1, H1-2, H1-3, H1-4, H1-5, H2AC1, H2AC11,
H2AC12, H2AC13, H2AC14, H2AC15, H2AC16, H2AC17, H2AC20, H2AC21, H2AC25, H2AC4, H2AC6, H2AC7, H2AC8, H2AJ, H2AX, H2AZ1, H2AZ2, H2BC1, H2BC10, H2BC11, H2BC12, H2BC13, H2BC14, H2BC15, H2BC17
